Origanum vulgare: curated Gene Ontology annotations
Source: UniProt-GOA
Evidence codes: EXP inferred from experiment; IDA direct assay; IEP expression pattern; ISS sequence or structural similarity

defense response to insect (biological process, GO:0002213)
- CYP71D178 (Cytochrome P450 71D178): involved in, IEP PMID:26156773
- CYP71D179 (Cytochrome P450 71D179): involved in, IEP PMID:26156773
- TPS2 (Gamma-terpinene synthase, chloroplastic): involved in, IEP PMID:26156773; involved in, IEP PMID:30231481
- CYP71D180 (Cytochrome P450 71D180): involved in, IEP PMID:26156773; involved in, IEP PMID:30231481

geranyl diphosphate metabolic process (biological process, GO:0033383)
- TPS2: involved in, IDA PMID:20419468

response to UV-C (biological process, GO:0010225)
- CYP71D178: involved in, IEP PMID:28365519

response to insect (biological process, GO:0009625)
- CYP71D178: involved in, IEP PMID:26156773; involved in, IEP PMID:30231481
- CYP71D179: involved in, IEP PMID:26156773; involved in, IEP PMID:30231481
- TPS2: involved in, IEP PMID:26156773; involved in, IEP PMID:30231481
- CYP71D181 (Cytochrome P450 71D181): involved in, IEP PMID:30231481
- CYP71D180: involved in, IEP PMID:26156773; involved in, IEP PMID:30231481

response to jasmonic acid (biological process, GO:0009753)
- CYP71D178: involved in, IEP PMID:28365519

response to salicylic acid (biological process, GO:0009751)
- CYP71D178: involved in, IEP PMID:28365519

response to water deprivation (biological process, GO:0009414)
- TPS6 ((E)-beta-caryophyllene synthase): involved in, IEP PMID:27915173
- TPS2: involved in, IEP PMID:27915173
- CYP71D180: involved in, IEP PMID:27915173

(-)-E-beta-caryophyllene synthase activity (molecular function, GO:0080016)
- TPS6: enables, EXP PMID:20419468

(E)-beta-ocimene synthase activity (molecular function, GO:0034768)
- TPS7 ((E)-beta-ocimene synthase, chloroplastic): enables, EXP PMID:20419468

(R)-limonene synthase activity (molecular function, GO:0034002)
- TPS4 (Bicyclo-germacrene synthase): enables, EXP PMID:20419468

1-deoxy-D-xylulose-5-phosphate reductoisomerase activity (molecular function, GO:0030604)
- DXR (1-deoxy-D-xylulose 5-phosphate reductoisomerase): enables, ISS

alpha-humulene synthase activity (molecular function, GO:0080017)
- TPS6: enables, EXP PMID:20419468

gamma-terpinene synthase activity (molecular function, GO:0102903)
- TPS2: enables, EXP PMID:20419468

germacrene-D synthase activity (molecular function, GO:0052577)
- TPS3 ((-)-germacrene D synthase): enables, EXP PMID:20419468

magnesium ion binding (molecular function, GO:0000287)
- TPS2: enables, IDA PMID:20419468
- TPS4: enables, IDA PMID:20419468

protein homodimerization activity (molecular function, GO:0042803)
- TPS3: enables, ISS
- TPS6: enables, ISS
- TPS2: enables, ISS
- TPS7: enables, ISS
- TPS4: enables, ISS
- TPS1 (Beta-phellandrene synthase): enables, ISS

sesquiterpene synthase activity (molecular function, GO:0010334)
- TPS4: enables, IDA PMID:20419468

terpene synthase activity (molecular function, GO:0010333)
- TPS2: enables, IDA PMID:20419468
